Organism: Homo sapiens
Source: ChEA3 tissue library, urinary
Content: genes co-expressed with the factor in samples of this tissue

Co-expressed genes (300):
PRR4, SMIM8, EDRF1, ZNF529, LCORL, ZNF573, HAUS2, FAM204A, CEP152, OVOS2P, ZNF567, MCPH1, MED6, CASP8AP2, ARHGAP11B, RRN3P1, DHX57, TIMM23B, STXBP4, CTDSPL2, USP49, WDR70, ZNF546, ZC3H12B, DET1,
EPC1, ZNF286B, VDAC1P8, LRRC37BP1, KNOP1, STK4, ZNF583, WRN, GTF2H2C, PKD2L2, CCDC18, CH17-472G23.2, ERCC8, ERCC4, ZNF404, GUSBP1, UBE2Q2P1, CHRFAM7A, PHF20L1, ZNF605, TTC5, SUGT1, MTERF1, FAM149B1, TAOK1,
RP3-449O17.1, BMS1P2, RAD1, SHQ1, PGGT1B, ATP6AP1L, SMG1P2, METTL15, ZNF790, ALG10, SEPTIN7P2, ZNF345, CREB1, FRG1HP, RP11-849H4.2, ZC3H10, HMGN2P46, KIF3A, ZNF267, RP11-1023L17.1, TPH1, PARGP1, RPAIN, ANKRD36B, RICTOR,
ZNF286A, PIAS2, ZFP30, STX17, ZNF283, CEP57L1, LRRC49, MKRN3, ZNF550, BMS1, NBPF9, MMS22L, KIF27, CHD1, ANKRD26, ANKRD18A, CEP83, SGO1, RP11-252A24.2, PUS7L, ATAD5, GTF2H2, ZNG1C, CNTLN, G2E3,
MRPS31P5, AKAP5, CDC40, GPATCH2L, ZNF570, CEP78, GEN1, CEP295, BMS1P1, ZNF544, POLR1HASP, TADA2A, USP6NL, DHX36, MNAT1, C2orf92, SLF1, PTPN2, NKAPP1, ZNF566, DENND6A, IQCC, NPAT, TIAM2, ZNF765,
KLRA1P, HYCC2, ZNF714, ZNF519, TUT4, TCERG1, ZNF451, ZGRF1, CRLF3, CROCCP3, KRT18P31, B3GALT1, RBFA, DTWD1, RIF1, LRRC37B, DUSP19, AC093642.5, ZC3H8, ZNF225, SRSF10, UBE3D, CIBAR1, NAA16, GABPB1,
ESCO2, AFG2A, RP11-504P24.3, ZNF417, SUZ12P1, DCP1A, CACNB4, NAA25, BRIP1, GUSBP2, RP11-33B1.1, ZNF548, CCDC32, ZNF518A, SCIMP, PPP4R2, POLK, ZNF761, SREK1, NBPF15, BP-2189O9.2, ZNF813, SMG1P6, ZNF154, CCDC88A,
RNF2, DIS3L, SLC71A3P, DDX55, RP11-382A20.3, METTL17, S100PBP, ZNF569, ZNF273, SLX4, RPGRIP1L, ASXL3, CTD-2026D20.3, USP37, RSRC2, ORC2, ZCCHC8, ZNF543, SASS6, CSPG4P12, PHIP, ZNF121, PIGBOS1, ZRANB3, GPR37L1,
ZNF555, ZNF322, CHRNB2, TTBK2, SLC16A6P1, CPLANE1, LINS1, PSPC1, C5orf34, HELLS, NBPF1, ANKRD36C, TPTE2P6, RXYLT1, LINC00680, MTBP, TLK2, METTL8, ZNF215, MRE11, IFT38, RP11-18B3.2, PRP4K, CWF19L1, ELOA,
KNTC1, DDX52, ZNF778, CDH12, CEP41, CCDC144CP, DGKE, MCM9, DOCK7, CHORDC1, REV3L, ZNF785, CPAP, CSNK1G1, MIS18BP1, RBM4B, OSGEPL1, SLC9A7, ZNF571, RP11-43F13.1, ZNF207, PARG, ARK2N, FLVCR1, SPECC1L-ADORA2A,
KPNA6, BMS1P4, RSU1P2, TMEM191C, SLC25A51, FZD3, ZNF326, CTD-3105H18.18, PTCD2, CEP135, HNRNPU, RAB40A, NBPF12, CC2D2B, EMG1, ZNF718, TPTE2P2, ZNF420, GPALPP1, SPDYE1, AP4B1, ZNF268, BRCA2, TATDN1, ZNF260,
SENP8, NAA35, MEIOC, ICE1, CCDC180, RBM48, THOC1, DNAAF10, LILRA2, DDX46, NOL10, SUGT1P3, RP11-646I6.3, MTRF1L, PIGL, SLCO5A1, ALG10B, ANKRD18B, TAF1, DNM1P51, SIAH1, RBM41, ANKRD36, INSL6, AC129778.2

Transcription factor: ZNF131 (zinc finger and BTB domain containing 35)
